# Sialorrhea

Organism: Homo sapiens
Source: Harmonizome dataset CTD Gene-Disease Associations
Set type: disease
Association: gene-disease associations by manual literature curation
Measurement: association by literature curation

Habitual flow of saliva out of the mouth. (Human Phenotype Ontology, HP_0002307)

Genes (102):
- TAC1 (tachykinin precursor 1)
- FOS (Fos proto-oncogene, AP-1 transcription factor subunit)
- HTR2C (5-hydroxytryptamine receptor 2C)
- KCNH2 (potassium voltage-gated channel subfamily H member 2)
- BDNF (brain derived neurotrophic factor)
- DRD1 (dopamine receptor D1)
- SLC22A2 (solute carrier family 22 member 2)
- NPY (neuropeptide Y)
- ACHE (acetylcholinesterase (Yt blood group))
- CAT (catalase)
- BAX (BCL2 associated X, apoptosis regulator)
- CASP3 (caspase 3)
- PRL (prolactin)
- DRD2 (dopamine receptor D2)
- BCL2 (BCL2 apoptosis regulator)
- EGR1 (early growth response 1)
- GRIK2 (glutamate ionotropic receptor kainate type subunit 2)
- HTR1A (5-hydroxytryptamine receptor 1A)
- TH (tyrosine hydroxylase)
- CAMK2A (calcium/calmodulin dependent protein kinase II alpha)
- NUPR1 (nuclear protein 1, transcriptional regulator)
- HMGCS1 (3-hydroxy-3-methylglutaryl-CoA synthase 1)
- GAD1 (glutamate decarboxylase 1)
- ABCB1 (ATP binding cassette subfamily B member 1)
- SREBF2 (sterol regulatory element binding transcription factor 2)
- SLC17A6 (solute carrier family 17 member 6)
- GDPD3 (glycerophosphodiester phosphodiesterase domain containing 3)
- ARC (activity regulated cytoskeleton associated protein)
- APP (amyloid beta precursor protein)
- CAMKK2 (calcium/calmodulin dependent protein kinase kinase 2)
- CYP2D6 (cytochrome P450 family 2 subfamily D member 6 (gene/pseudogene))
- AKT1 (AKT serine/threonine kinase 1)
- CYP3A4 (cytochrome P450 family 3 subfamily A member 4)
- NTRK2 (neurotrophic receptor tyrosine kinase 2)
- ADORA2A (adenosine A2a receptor)
- INS (insulin)
- CHRM4 (cholinergic receptor muscarinic 4)
- CAMK4 (calcium/calmodulin dependent protein kinase IV)
- GSK3B (glycogen synthase kinase 3 beta)
- CTNNB1 (catenin beta 1)
- SLC2A3 (solute carrier family 2 member 3)
- TAGLN (transgelin)
- FOSB (FosB proto-oncogene, AP-1 transcription factor subunit)
- SYT4 (synaptotagmin 4)
- GRIA2 (glutamate ionotropic receptor AMPA type subunit 2)
- EGR2 (early growth response 2)
- NR3C1 (nuclear receptor subfamily 3 group C member 1)
- GRIA3 (glutamate ionotropic receptor AMPA type subunit 3)
- GABRA1 (gamma-aminobutyric acid type A receptor subunit alpha1)
- PRKCE (protein kinase C epsilon)
- SOD1 (superoxide dismutase 1)
- SREBF1 (sterol regulatory element binding transcription factor 1)
- SCD (stearoyl-CoA desaturase)
- GRIK5 (glutamate ionotropic receptor kainate type subunit 5)
- MAPK3 (mitogen-activated protein kinase 3)
- CRH (corticotropin releasing hormone)
- MAPK1 (mitogen-activated protein kinase 1)
- CHAT (choline O-acetyltransferase)
- TNF (tumor necrosis factor)
- FAS (Fas cell surface death receptor)
- MAOA (monoamine oxidase A)
- GRIA1 (glutamate ionotropic receptor AMPA type subunit 1)
- PRKCZ (protein kinase C zeta)
- INHBE (inhibin subunit beta E)
- CREB1 (cAMP responsive element binding protein 1)
- SERPINI1 (serpin family I member 1)
- RAPGEF4 (Rap guanine nucleotide exchange factor 4)
- GSK3A (glycogen synthase kinase 3 alpha)
- NCAN (neurocan)
- CDK5 (cyclin dependent kinase 5)
- HIGD1A (HIG1 hypoxia inducible domain family member 1A)
- CHRM1 (cholinergic receptor muscarinic 1)
- KCNN2 (potassium calcium-activated channel subfamily N member 2)
- GOT2 (glutamic-oxaloacetic transaminase 2)
- JUNB (JunB proto-oncogene, AP-1 transcription factor subunit)
- CHRNB2 (cholinergic receptor nicotinic beta 2 subunit)
- CYP2C19 (cytochrome P450 family 2 subfamily C member 19)
- AVP (arginine vasopressin)
- GAD2 (glutamate decarboxylase 2)
- DRD4 (dopamine receptor D4)
- SERPINA3 (serpin family A member 3)
- DEPP1 (DEPP autophagy regulator 1)
- WIPI1 (WD repeat domain, phosphoinositide interacting 1)
- RGS2 (regulator of G protein signaling 2)
- DUSP1 (dual specificity phosphatase 1)
- CHRNA4 (cholinergic receptor nicotinic alpha 4 subunit)
- GNAI2 (G protein subunit alpha i2)
- PRKCB (protein kinase C beta)
- PENK (proenkephalin)
- ASAH1 (N-acylsphingosine amidohydrolase 1)
- ABCG2 (ATP binding cassette subfamily G member 2 (JR blood group))
- HTR2A (5-hydroxytryptamine receptor 2A)
- HOMER1 (homer scaffold protein 1)
- FABP1 (fatty acid binding protein 1)
- PARK7 (Parkinsonism associated deglycase)
- GABRB3 (gamma-aminobutyric acid type A receptor subunit beta3)
- SLC6A3 (solute carrier family 6 member 3)
- SC5D (sterol-C5-desaturase)
- HMGCR (3-hydroxy-3-methylglutaryl-CoA reductase)
- PPP3CA (protein phosphatase 3 catalytic subunit alpha)
- HTR1B (5-hydroxytryptamine receptor 1B)
- HPCAL4 (hippocalcin like 4)

Link: http://ctdbase.org/detail.go?type=disease&acc=MESH:D012798
